Organism: Homo sapiens
Source: Harmonizome dataset TargetScan Predicted Conserved microRNA Targets
Set type: microRNA
Association: target gene-microRNA associations predicted using conserved miRNA seed sequences
Measurement: association by computational motif search

Genes (222):
ITGA1 CXADR C9orf85 AKR1B1 SYNPO AIG1 VPS26A GRK5 GNPAT CALM2 DCTD KLRG1 PRUNE2 CCDC198 KCNK4 BAIAP2 ZNF641 ZSWIM6 MAP9 CLDN12 LY6E CCNG1 PRMT6 SCYL2 PFKFB2
EFEMP2 ZNF319 MEIS2 GOPC PPP2R3A EFNA1 SLCO4C1 VPS13D SOX5 MKX USP47 KLHL15 PLXNA4 PDE4A LRRC7 ELAPOR1 YPEL2 OLIG3 IQGAP1 MPZ SMARCA2 TRIB2 FBXL17 RPRD1B ENOX2
RGS4 NOTCH2NLA MED31 ZNF24 BHLHE41 APLN INO80C FGF18 CAPRIN2 GPRIN3 MLX TTBK1 PLEKHF2 GCH1 SLC15A2 CDH13 DPYSL3 GABRE CROT ERG SNRNP27 PPP2R2A SOCS3 B4GALT6 DAG1
POU3F2 VTA1 METTL8 TCF3 TTN ENTPD1 CCNT2 MID1 ZEB2 TPBG TLE4 KLHL20 SLC12A6 CAMK2A BRD3 DLGAP4 PTPRU OGT BACH2 SETBP1 FBXO45 KDM3B MED19 STX6 MAPK8IP2
PIP5KL1 GTF2I BCAN KLF6 UNC5D SSH2 HNRNPDL SENP5 CYTH1 ZPLD1 MYSM1 ANTXR2 HOOK3 PPM1A TFAP2B CCNYL1 ACVR1C TOR1AIP1 TIA1 GK5 NLRC5 TPRG1 ZNF292 ERO1A SLC35E4
NXPE3 RTL9 EVA1A CRKL THAP9 CARNMT1 ADIPOR2 CCER1 KMT5A PIP4K2B EML4 BCAP29 UBE2V1 PEDS1-UBE2V1 CENPP SUN1 CASP3 FOXO3 FOSL2 DDX3X KDM5C MN1 DNAAF9 NKAIN2 DUSP6
NHSL3 GPCPD1 SNX21 STS ITSN1 DICER1 AAK1 TAF9B DCLK1 INSR SNX18 FRMD4A CEMIP2 HIC2 SLC60A1 MIB1 RGS7BP DSEL AGPS DYRK2 KPNA4 DZIP1 SPRY3 WIZ SCD
ZC3H12B ZNF652 NPHP3 MYCBP ANKRD6 CHST3 FIGN IPO9 UBE2QL1 ARPP19 SREK1IP1 ELAVL1 BAZ2A GLDN MSRB3 MAP3K14 NRAS DPF1 STX17 RC3H1 IKZF4 MAP3K3 EIF5A2 TRPS1 TEAD1
FOXN3 CEMIP APBB2 ZDHHC15 LPP RIMKLA HPCAL4 INO80D TET3 CPEB2 ARRB1 SP3 BCL2L2 PCGF3 TENT4B SEPTIN11 HIPK2 IFI44L ERP44 ACVR2B ZBTB34 TRIM67

Set: hsa-miR-1304
microRNA 1304. microRNAs (miRNAs) are short (20-24 nt) non-coding RNAs that are involved in post-transcriptional regulation of gene expression in multicellular organisms by affecting both the stability and translation of mRNAs. miRNAs are transcribed by RNA polymerase II as part of capped and polyadenylated primary transcripts (pri-miRNAs) that can be either protein-coding or non-coding. The primary transcript is cleaved by the Drosha ribonuclease III enzyme to produce an approximately 70-nt stem-loop precursor miRNA (pre-miRNA), which is further cleaved by the cytoplasmic Dicer ribonuclease to generate the mature miRNA and antisense miRNA star (miRNA*) products. The mature miRNA is incorporated into a RNA-induced silencing complex (RISC), which recognizes target mRNAs through imperfect base pairing with the miRNA and most commonly results in translational inhibition or destabilization of the target mRNA. The RefSeq represents the predicted microRNA stem-loop. [provided by RefSeq, Sep 2009] (NCBI Entrez Gene Database, 100302240)
Link: http://www.targetscan.org/cgi-bin/targetscan/vert_70/targetscan.cgi?mirg=hsa-miR-1304
